Organism: Homo sapiens
Source: miEAA, miRPathDB GO Biological process mature

microRNAs (48):
- hsa-miR-29c-3p
- hsa-miR-1302
- hsa-miR-138-5p
- hsa-miR-21-5p
- hsa-miR-155-5p
- hsa-miR-139-5p
- hsa-miR-199a-5p
- hsa-miR-9-5p
- hsa-miR-184
- hsa-miR-29a-3p
- hsa-miR-133b
- hsa-miR-125b-1-3p
- hsa-miR-22-3p
- hsa-miR-744-5p
- hsa-miR-17-5p
- hsa-miR-101-3p
- hsa-miR-125a-5p
- hsa-miR-223-3p
- hsa-miR-200a-3p
- hsa-miR-490-5p
- hsa-miR-15a-5p
- hsa-miR-181a-5p
- hsa-miR-206
- hsa-miR-200c-3p
- hsa-miR-106a-5p
- hsa-miR-34a-5p
- hsa-miR-203a-3p
- hsa-miR-214-3p
- hsa-miR-487b-3p
- hsa-miR-221-3p
- hsa-miR-148a-3p
- hsa-miR-3659
- hsa-miR-505-5p
- hsa-miR-27a-3p
- hsa-miR-126-3p
- hsa-miR-582-5p
- hsa-miR-29b-3p
- hsa-miR-422a
- hsa-miR-452-5p
- hsa-miR-96-5p
- hsa-miR-19a-3p
- hsa-miR-153-3p
- hsa-miR-451a
- hsa-miR-128-3p
- hsa-miR-125b-5p
- hsa-miR-708-5p
- hsa-miR-429
- hsa-miR-200b-3p

microRNA set: neuron death
